# SAGA-type complex

Organism: Caenorhabditis elegans
Source: Gene Ontology annotations
Aspect: cellular component
Evidence codes: IBA biological aspect of ancestor; IEA electronic annotation

A histone acetyltransferase complex that acetylates nucleosomal histones H2B, H3, or H4 and is required for the expression of a subset of Pol II-transcribed genes. This complex includes the acetyltransferases GCN5/KAT2A or PCAF/KAT2B, several proteins of the ADA, SGF and SPT families, and several TBP-associate proteins (TAFs).

Genes annotated directly (1):
- ada-2 (SANT domain-containing protein): part of, IBA; IEA

Further genes annotated to more specific terms (11):
pcaf-1 taf-10 taf-5 T01C3.2 taf-6.2 taf-6.1 Y17G9B.8 taf-12 T22B7.4 taf-9 trr-1

Identifier: GO:0070461
Synonyms: SAGA family complex
Parent terms: is a histone acetyltransferase complex
Child terms with annotated genes: SAGA complex (10); SLIK (SAGA-like) complex (2); ATAC complex (1)
